PMC4236147-pone.0113141.s005.xls-DEG DOWN-gene
Homo sapiens, Enrichr library Rummagene signatures

Study: PMC4236147
Set type: gene sets mined from supplementary tables of open-access papers
Resource: https://rummagene.com/

Labelled down (421):
DUSP4, SLC12A3, GCLC, PLXND1, ANKRD12, ALPI, ARHGAP18, IQGAP2, HDAC2, DCAF4, MDN1, PSAT1, MAFG, ECT2L, FGFR3, RBM6, RWDD1, MED23, MAP3K7, IGFN1, PLAG1, FOXO3, GLI2, APLP2, COX20,
HEATR6, CPED1, RIMS2, CCDC85A, ZMIZ1, KIAA0319, PREX1, AKR1C3, MYO6, STRA6, TNFRSF11B, GALNT9, CCNYL3, TMEM52B, ACE2, ORC3, SPRED2, PREP, PROZ, MMP24, ATP2C1, SLCO1B1, ITSN1, CYP4F11, NKAIN4,
PTPRJ, CLCN6, ENPP1, IL12RB2, GSR, TIAL1, C1QTNF6, PLK2, LIMS1, ASF1A, ALPP, FIBIN, S100A2, MFSD12, MEGF6, AKR1C4, ST3GAL4, MTRES1, ARHGEF16, STX7, NUS1, EML5, RPLP0, DSE, PERP,
NRXN3, GTF3C6, CCND3, LARP4B, GPR63, MAPK4, EGFL6, PPL, MFF, GOLGA3, PTPRN2, GPR82, CDK19, PSMF1, RASAL2, TMEM200C, NOTCH3, BCLAF1, KRABD5, VASH2, ARHGAP8, RAP1GAP, LPIN1, BCLAF3, SLC41A3,
HMGCR, STON2, TOGARAM2, SMAD6, DGLUCY, ARMC9, MYLK3, EFHD2, CYP51A1, NDUFV2, ZNF160, RPLP0P6, L3MBTL1, IL18, KCNG1, HMGB3, PSAPL1, SPEF2, IFNE, ADSS1, MIB1, PLCB4, EYA4, ALPK2, MYPN,
RCC2, HSPA12A, KYAT1, L1CAM, PRKCH, GHRL, RHOB, EID3, AMD1, ADRA1B, SORBS3, NEDD9, CHORDC1, MTFR2, DCP2, RPF2, TXNRD1, ABCC2, CPNE7, LETMD1, NR0B1, DNAJA4, DNAJC24, RARS2, FOS,
CDH26, SMCHD1, BIRC7, AKR1C2, SLC60A2, OR51I1, ALDH3A1, SHTN1, CYP4F12, ALCAM, CRISPLD2, OLR1, UBXN8, CALHM5, SLC67A1, CHRNA5, AKT1, FAM217B, GATD1, PLA2G3, SRXN1, ASB9, GARNL3, TOX, GTPBP3,
TMEM44, CEP85L, PDZD4, SPRN, PDGFA, TESC, MMEL1, PM20D2, DCST1, CHCHD7, THAP3, HMCN1, GABBR1, EMILIN2, ZFPM2, CDH1, MAP7, PAPLN, CEND1, CKS2, ATL1, SENP7, LSS, FHL2, DMAC2L,
CCL2, OXA1L, MAP2, GMCL2, PTGR1, COLEC10, GLIS3, USP14, GPNMB, SLCO1B7, PMS1, DCAF4L1, SMAD3, PCID2, MMS22L, MAP3K14, AKR1C1, LMO7, ERMP1, ZKSCAN4, MRE11, TMEM97, NT5DC1, OCA2, ANXA10,
FLNC, TNFAIP3, ZKSCAN3, FAM124A, ZNF347, PABPN1, CCN2, MBTD1, TM4SF1, RBMS1, HMGCS1, CCNYL1, MSX1, PGRMC1, WNT5A, SLCO1B3, PIK3CD, RCN1, TRIM16L, LARP4, KLHDC7A, DUSP5, ITGB5, STMN3, REV3L,
G6PD, ABHD14B, SAMD5, PPP4R1, PDGFRB, TGFBI, RALBP1, COXFA4L2, WASF1, ARHGAP23, KCNQ5, NKX2-5, RPL31, SDHD, UNC13A, MAPK1IP1L, PALD1, OR51B4, TAF1D, CCNG1, ZNF665, SLC7A5, CDC40, G3BP1, KYNU,
DDR2, GNB2, SLC38A5, EPB41L2, RBM3, PYGM, FGF18, NR4A3, CEP78, NSG1, AMBP, ACSM3, ZCCHC7, LPAR1, GLP2R, SAMD11, AHSA1, ITPR1, PGD, CDH23, KRT23, PDC, COL4A3, LPL, PRSS23,
KSR1, NRF1, FDFT1, FYN, GCLM, SCOC, REPS1, ALDH1A2, TTC39C, ALPL, ADGRL4, AGFG1, PTGES, DCBLD1, CCNYL2, MRGPRF, DOK7, ABHD3, MYBPC2, SVOPL, TSPYL6, TYMS, PRSS36, ABCC1, SNED1,
IL20RA, NAP1L1, CES3, ACSS2, HKDC1, P2RY6, WIPI1, NXN, ADGRE1, RPS24, PAPPA, KRT7, ABCB6, KCNK3, MUC2, GOPC, GMCL1, SLC25A29, TRAF3IP2, ENTPD1, EDN1, NT5C2, NABP1, MASTL, SLC16A5,
SPP1, BYSL, COL5A3, SQLE, NDUFAF4, SIM2, FECH, ANO2, SNX3, MFAP5, TRIM16, ADAM23, OSGIN1, ATP6V1G2, DHRS7C, HEATR5A, SORBS2, ZUP1, RNF115, NDC80, DCAF4L2, ZNF516, INSIG1, TSPYL4, SCHIP1,
CTSC, SMIM8, C5AR1, PARPBP, MATK, HBE1, NCK2, TMEM198, TM4SF19, CHID1, CYP4F3, TMEM51, PRDM10, LYRM2, FLRT2, VAV2, RHBDD1, FYRD1, ALX4, TMEM41B, DIO2, OSTM1, CCN5, ZBTB41, PLD6,
TSPYL1, TNNC1, LIPG, CCND1, TALDO1, TCF4, MADD, TENM2, IL31RA, CAV1, CYP4F2, MID1, POPDC3, CENPV, CLIP4, IL6, ALPG, BMP5, POLA1, PABIR3, ZNF483
